# bone mineralization involved in bone maturation (GO:0035630)

Organism: Mus musculus
Source: miEAA, GO Annotations indirect mature

microRNAs (61):
mmu-miR-100-5p, mmu-miR-105, mmu-miR-129-5p, mmu-miR-133a-3p, mmu-miR-149-5p, mmu-miR-150-5p, mmu-miR-155-5p, mmu-miR-15a-5p, mmu-miR-1896, mmu-miR-18a-5p, mmu-miR-190a-5p, mmu-miR-1983, mmu-miR-1a-3p, mmu-miR-223-3p, mmu-miR-291a-3p, mmu-miR-291a-5p, mmu-miR-291b-5p, mmu-miR-294-3p, mmu-miR-295-3p, mmu-miR-29a-3p, mmu-miR-29b-3p, mmu-miR-302a-3p, mmu-miR-302b-3p, mmu-miR-302d-3p, mmu-miR-3064-5p,
mmu-miR-3065-5p, mmu-miR-3085-3p, mmu-miR-3087-3p, mmu-miR-3090-5p, mmu-miR-3098-5p, mmu-miR-3110-5p, mmu-miR-324-3p, mmu-miR-329-3p, mmu-miR-33-5p, mmu-miR-346-3p, mmu-miR-3470b, mmu-miR-3473c, mmu-miR-3473d, mmu-miR-362-3p, mmu-miR-362-5p, mmu-miR-412-3p, mmu-miR-466d-5p, mmu-miR-466i-3p, mmu-miR-466i-5p, mmu-miR-466k, mmu-miR-466l-5p, mmu-miR-466n-5p, mmu-miR-490-3p, mmu-miR-494-3p, mmu-miR-5101,
mmu-miR-5125, mmu-miR-5127, mmu-miR-541-5p, mmu-miR-568, mmu-miR-669d-5p, mmu-miR-674-5p, mmu-miR-703, mmu-miR-760-3p, mmu-miR-883a-5p, mmu-miR-99a-5p, mmu-miR-99b-5p
